microRNA set: vasculogenesis (GO:0001570)
Species: Rattus norvegicus
Database: miEAA, GO Annotations indirect mature

microRNAs (7):
- rno-miR-132-3p
- rno-miR-145-5p
- rno-miR-200a-3p
- rno-miR-208a-3p
- rno-miR-212-3p
- rno-miR-335
- rno-miR-9a-5p
